microRNA set: extrinsic component of synaptic vesicle membrane (GO:0098850)
Species: Homo sapiens
Database: miEAA, GO Annotations indirect mature

microRNAs (26):
hsa-miR-106a-5p, hsa-miR-124-5p, hsa-miR-1321, hsa-miR-3150b-3p, hsa-miR-3153, hsa-miR-3177-5p, hsa-miR-3650, hsa-miR-4455, hsa-miR-4510, hsa-miR-4666a-5p, hsa-miR-4739, hsa-miR-4756-5p, hsa-miR-4784, hsa-miR-493-5p, hsa-miR-5197-3p, hsa-miR-574-5p, hsa-miR-6127, hsa-miR-6129, hsa-miR-6130, hsa-miR-6133, hsa-miR-6733-5p, hsa-miR-6739-5p, hsa-miR-6867-5p, hsa-miR-6873-5p, hsa-miR-7106-5p,
hsa-miR-765
